GO term: DSIF complex
Species: Saccharomyces cerevisiae S288C
Database: Gene Ontology annotations
Description: A heterodimeric protein complex formed of Spt4 and Spt5 proteins which is expressed in eukaryotes from yeast to man. DSIF is an inhibitory elongation factor that promotes RNA polymerase II transcriptional pausing, but can also stimulate transcriptional elongation under certain conditions, and may play a role in RNA processing via its physical association with mRNA capping enzymes.
Identifier: GO:0032044
Synonyms: 5,6-Dichloro-1-beta-D-ribofuranosylbenzimidazole sensitivity inducing factor complex; DRB sensitivity inducing factor complex; Spt4-Spt5 complex; Spt5-Spt4 complex
Parent terms: is a transcription elongation factor complex
Aspect: cellular component
Evidence codes: IBA biological aspect of ancestor; IEA electronic annotation; IPI physical interaction

Genes annotated directly (2):
- SPT4 (transcription elongation factor SPT4): part of, IPI PMID:19000817; IPI with SPT5 PMID:9450930; IBA; IEA
- SPT5 (transcription elongation factor SPT5): part of, IPI PMID:19000817; IPI with SPT4 PMID:9450930; IBA
